GOBP_NEGATIVE_REGULATION_OF_ACTIN_FILAMENT_DEPOLYMERIZATION
Mus musculus, MSigDB 2026.2.Mm, GO biological process

negative regulation of actin filament depolymerization

Exact source: GO:0030835

Members (41):
- Lmod2 (leiomodin 2 (cardiac))
- Vil1 (villin 1)
- Capg (capping actin protein, gelsolin like)
- Lmod3 (leiomodin 3 (fetal))
- Tpm1 (tropomyosin 1, alpha)
- Capza3 (capping actin protein of muscle Z-line subunit alpha 3)
- Lmod1 (leiomodin 1 (smooth muscle))
- Cracd (capping protein inhibiting regulator of actin)
- Specc1l (sperm antigen with calponin homology and coiled-coil domains 1-like)
- Mtpn (myotrophin)
- Pik3ca (phosphatidylinositol-4,5-bisphosphate 3-kinase catalytic subunit alpha)
- Arpc2 (actin related protein 2/3 complex, subunit 2)
- Gsn (gelsolin)
- Capza1b (capping actin protein of muscle Z-line subunit alpha 1B)
- Swap70 (SWA-70 protein)
- Twf2 (twinfilin actin binding protein 2)
- Shroom2 (shroom family member 2)
- Plekhh2 (pleckstrin homology, MyTH4 and FERM domain containing H2)
- Eps8 (EGFR pathway substrate 8)
- Add2 (adducin 2)
- Tmod4 (tropomodulin 4)
- Twf1 (twinfilin actin binding protein 1)
- Avil (advillin)
- Vill (villin-like)
- Carmil2 (capping protein regulator and myosin 1 linker 2)
- Rdx (radixin)
- Lima1 (LIM domain and actin binding 1)
- Evl (Ena-vasodilator stimulated phosphoprotein)
- Svil (supervillin)
- Capzb (capping actin protein of muscle Z-line subunit beta)
- Scin (scinderin)
- Add1 (adducin 1)
- Tmod3 (tropomodulin 3)
- Capza1 (capping actin protein of muscle Z-line subunit alpha 1)
- Tmod2 (tropomodulin 2)
- Flii (flightless I actin binding protein)
- Add3 (adducin 3)
- Carmil1 (capping protein regulator and myosin 1 linker 1)
- Tmod1 (tropomodulin 1)
- Cfl1 (cofilin 1, non-muscle)
- Capza2 (capping actin protein of muscle Z-line subunit alpha 2)
